# visceral leishmaniasis

Organism: Rattus norvegicus
Source: Rat Genome Database disease ontology annotations
Evidence codes: ISO sequence orthology

A leishmaniasis that is the most severe form of the disease caused by protozoan parasites of the Leishmania genus, resulting in the infection of the internal organs such as liver, spleen and bone marrow. The symptoms include fever, weight loss, and an enlarged spleen and liver.

Genes annotated directly (34):
- Aicda (activation-induced cytidine deaminase): ISO PMID:31001826
- Ccl4 (C-C motif chemokine ligand 4): ISO PMID:21991751
- Ccr2 (C-C motif chemokine receptor 2): ISO PMID:24818662
- Ccr3 (C-C motif chemokine receptor 3): ISO PMID:15379987
- Ccr5 (C-C motif chemokine receptor 5): treatment, ISO PMID:24617012
- Cd163 (CD163 molecule): exacerbates, ISO PMID:28355218
- Cd40 (CD40 molecule): treatment, ISO PMID:14573667
- Cd40lg (CD40 ligand): ISO PMID:14573667
- Crp (C-reactive protein): ISO from CTD PMID:10467834
- Csf2 (colony stimulating factor 2): ISO from CTD PMID:17404324 | treatment, ISO PMID:8035028
- Cxcl10 (C-X-C motif chemokine ligand 10): ISO PMID:16239557
- Hmox1 (heme oxygenase 1): ISO from CTD PMID:22461696 | treatment, ISO PMID:23729024
- Ifng (interferon gamma): ISO from CTD PMID:1901333 | treatment, ISO PMID:27999013; ISO PMID:3104456
- Il10 (interleukin 10): ISO from CTD PMID:15716043; ISO PMID:29745990
- Il10ra (interleukin 10 receptor subunit alpha): ISO from CTD PMID:15716043
- Il18 (interleukin 18): susceptibility, ISO PMID:16879623
- Il1b (interleukin 1 beta): ISO from CTD PMID:17404324
- Il27 (interleukin 27): ISO PMID:27245409
- Il2rb (interleukin 2 receptor subunit beta): susceptibility, ISO PMID:17108990
- Il6 (interleukin 6): ISO from CTD PMID:17404324
- Irf5 (interferon regulatory factor 5): ISO PMID:30067973; ISO PMID:32038622
- Lta (lymphotoxin alpha): ISO PMID:15579454 | severity, ISO PMID:12438370
- Ltb (lymphotoxin beta): ISO PMID:12115620
- Mbl2 (mannose binding lectin 2): ISO PMID:17357060; ISO PMID:26297290 | disease progression, ISO PMID:17357060 | susceptibility, ISO PMID:22995279; ISO PMID:26297290
- Mir155 (microRNA 155): ISO PMID:31182615
- Mir21 (microRNA 21): treatment, ISO PMID:31608064
- Nfe2l2 (NFE2 like bZIP transcription factor 2): treatment, ISO PMID:23729024
- Pik3cd (phosphatidylinositol-4,5-bisphosphate 3-kinase, catalytic subunit delta): treatment, ISO PMID:27999013
- RT1-Ba (RT1 class II, locus Ba): ISO from CTD PMID:23291585 | susceptibility, ISO PMID:23291585
- RT1-Db1 (RT1 class II, locus Db1): ISO from CTD PMID:23291585
- Slc11a1 (solute carrier family 11 member 1): ISO from CTD PMID:16597321; ISO PMID:17067929
- Stat4 (signal transducer and activator of transcription 4): ISO PMID:24242758
- Tlr2 (toll-like receptor 2): disease progression, ISO PMID:23589575
- Tnf (tumor necrosis factor): ISO PMID:15579454; ISO from CTD PMID:1901333 | severity, ISO PMID:12438370

Identifier: DOID:9146
Synonyms: black fever; infection by visceral leishmaniasis; kala azar
Parent terms: is a bone disease; is a splenic disease; is a liver disease; is a leishmaniasis
